# PLK3 (polo like kinase 3)

Organism: Homo sapiens
Source: KEA3, mentha library
Content: binding partners from mentha

Interacting proteins (19):
- TRIP13 (thyroid hormone receptor interactor 13)
- CDC25C (cell division cycle 25C)
- CHEK2 (checkpoint kinase 2)
- AURKA (aurora kinase A)
- TP53 (tumor protein p53)
- PTPRC (protein tyrosine phosphatase receptor type C)
- VRK1 (VRK serine/threonine kinase 1)
- POU2F1 (POU class 2 homeobox 1)
- PRNP (prion protein (Kanno blood group))
- BCL2L1 (BCL2 like 1)
- SNCB (synuclein beta)
- MFF (mitochondrial fission factor)
- LSM5 (LSM5 homolog, U6 small nuclear RNA and mRNA degradation associated)
- CENPU (centromere protein U)
- RNF141 (ring finger protein 141)
- RAD52 (RAD52 DNA repair protein)
- SNCA (synuclein alpha)
- BUB1B (BUB1 mitotic checkpoint serine/threonine kinase B)
- CIB1 (calcium and integrin binding 1)
